# ILOPERIDONE

Organism: Homo sapiens
Source: Enrichr library DGIdb Drug Targets 2024
Set type: protein targets of a drug or compound
Resource: https://dgidb.org/

Genes (16):
- HTR2A (5-hydroxytryptamine receptor 2A)
- ADRA2C (adrenoceptor alpha 2C)
- HTR1A (5-hydroxytryptamine receptor 1A)
- HTR6 (5-hydroxytryptamine receptor 6)
- ADRA1A (adrenoceptor alpha 1A)
- HRH1 (histamine receptor H1)
- HTR2C (5-hydroxytryptamine receptor 2C)
- CERKL (CERK like autophagy regulator)
- CNTF (ciliary neurotrophic factor)
- DRD1 (dopamine receptor D1)
- NUBPL (NUBP iron-sulfur cluster assembly factor, mitochondrial)
- NRG3 (neuregulin 3)
- HTR7 (5-hydroxytryptamine receptor 7)
- DRD2 (dopamine receptor D2)
- ZFP91-CNTF (ZFP91-CNTF readthrough (NMD candidate))
- DRD3 (dopamine receptor D3)
